# G protein-coupled receptor binding (GO:0001664)

Organism: Rattus norvegicus
Source: miEAA, GO Annotations indirect mature

microRNAs (8):
- rno-miR-190a-5p
- rno-miR-27b-3p
- rno-miR-17-5p
- rno-miR-342-3p
- rno-miR-195-5p
- rno-miR-290
- rno-miR-150-5p
- rno-miR-30e-5p
